# TG(18:1(11Z)/22:1(13Z)/20:3n6)

Organism: Homo sapiens
Source: Harmonizome dataset HMDB Metabolites of Enzymes
Set type: metabolite
Association: protein-metabolite associations by manual literature curation
Measurement: association by literature curation

Genes (34):
- DGAT1 (diacylglycerol O-acyltransferase 1)
- CD36 (CD36 molecule (CD36 blood group))
- CPT1B (carnitine palmitoyltransferase 1B)
- PNLIPRP2 (pancreatic lipase related protein 2 (gene/pseudogene))
- PNPLA4 (patatin like domain 4, phospholipase and triacylglycerol lipase)
- MGLL (monoglyceride lipase)
- PLB1 (phospholipase B1)
- SLC27A1 (solute carrier family 27 member 1)
- APOC3 (apolipoprotein C3)
- APOA1 (apolipoprotein A1)
- MTTP (microsomal triglyceride transfer protein)
- DGAT2 (diacylglycerol O-acyltransferase 2)
- LIPA (lipase A, lysosomal acid type)
- LIPC (lipase C, hepatic type)
- APOB (apolipoprotein B)
- CPT2 (carnitine palmitoyltransferase 2)
- LPL (lipoprotein lipase)
- CEL (carboxyl ester lipase)
- CETP (cholesteryl ester transfer protein)
- CES1 (carboxylesterase 1)
- MOGAT2 (monoacylglycerol O-acyltransferase 2)
- MOGAT1 (monoacylglycerol O-acyltransferase 1)
- PNLIPRP1 (pancreatic lipase related protein 1)
- APOA5 (apolipoprotein A5)
- CPT1A (carnitine palmitoyltransferase 1A)
- LIPE (lipase E, hormone sensitive type)
- LIPG (lipase G, endothelial type)
- MOGAT3 (monoacylglycerol O-acyltransferase 3)
- P4HB (prolyl 4-hydroxylase subunit beta)
- APOE (apolipoprotein E)
- PNPLA3 (patatin like domain 3, 1-acylglycerol-3-phosphate O-acyltransferase)
- APOA4 (apolipoprotein A4)
- LIPF (lipase F, gastric type)
- PNLIP (pancreatic lipase)

Link: http://www.hmdb.ca/metabolites/HMDB49354
